# small protein activating enzyme binding

Organism: Canis lupus familiaris
Source: Gene Ontology annotations
Aspect: molecular function
Evidence codes: IEA electronic annotation

Binding to a small protein activating enzyme, such as ubiquitin-activating enzyme.

Genes annotated directly (1):
- UBA2 (ubiquitin like modifier activating enzyme 2): enables, IEA

Identifier: GO:0044388
Parent terms: is a enzyme binding
